Catalepsy
Homo sapiens, Harmonizome dataset CTD Gene-Disease Associations

a condition characterized by inactivity, lack of response to stimuli, and a tendency to maintain an immobile posture; the limbs tend to remain in whatever position they are placed (waxy rigidity); occurs with some psychoses, nervous system drug toxicity, and other conditions (Mammalian Phenotype Ontology, MP_0002822)

Link: http://ctdbase.org/detail.go?type=disease&acc=MESH:D002375
Set type: disease
Association: gene-disease associations by manual literature curation
Measurement: association by literature curation

Genes (778):
PPP1R1B, PRL, ADORA1, POMC, AGT, TH, DRD1, GCG, CNR1, FYN, NTS, CALCA, TRH, DRD2, CCK, FOS, SLC22A2, MAPK1, MAPK3, HTR2C, PENK, BDNF, TNF, CASP3, CYP3A4,
KCNH2, HTR1A, HTR2A, CAT, GFAP, BAX, CRH, DRD3, CREB1, BCL2, CYP2D6, EGR1, TAC1, ADORA2A, IL1B, NOS2, ABCB1, PTGS2, IL6, SLC6A3, NPY, JUN, GAD1, OPRM1, SLC6A4,
FOSB, RELA, JUNB, NR3C1, CYP2C9, AKT1, SOD1, CYP1A2, MAOB, PDYN, SOD2, GSK3B, ARC, LHB, GRIN1, REN, NOS1, COMT, NPPA, TGFB1, CCL2, GRIN2B, IL2, MAPK8, MAOA,
APP, CAMK2A, ACHE, IFNG, VEGFA, NGF, IL1A, OXT, OPRK1, INS, NFKB1, CYP1A1, CCND1, CYP3A5, HMGCS1, GAD2, EDN1, HSPA5, CYP2C19, DDIT3, CYP2C8, SNCA, AVP, FSHB, GAL,
GABRA1, GRIA1, CASP9, DEPP1, ADRA2A, CTNNB1, EGR2, TP53, GAPDH, NFKBIA, MYC, BCL2L1, HMOX1, NOS3, DRD4, SREBF1, IGF1, IL10, CTSB, GH1, CASP7, CES2, ALB, CYP2E1, GRIN2A,
MAPK14, VIM, RGS2, IL4, CTSD, LEP, CXCL8, PPARG, TIMP1, NUPR1, FAS, GRM1, ALDH1A1, STAR, NTRK2, SLC18A2, PLAT, SERPINA3, NFE2L2, CLU, KCNJ6, GRM5, GABRG2, HPN, S100B,
GNAI2, CHRM1, GAP43, ICAM1, MMP9, PRKCD, CRYAB, ODC1, DDC, HOMER1, PVALB, NR4A1, ASNS, MPO, GDNF, STAT3, AKR1C3, EDNRB, MAPK9, SLC22A1, GRIA2, BIRC5, CASP8, CHRNA4, KCNJ3,
GSK3A, CYP1B1, DUSP1, TAGLN, PARP1, ADRA1B, CDK4, DBH, LPL, SCD, SLC22A5, BAD, HSPB1, CHRNB2, MAPT, CXCL10, UGT1A1, CAMK4, GABRA4, ADCY5, HSD11B1, EGFR, EIF4EBP1, CYCS, PRKCE,
SLC22A3, NREP, WIPI1, SLC2A3, PRLR, CYP11A1, ESR1, ADRB1, HTR7, HTR1B, GSR, CDKN1A, DUSP6, HDC, COL1A1, CHRM3, FGF2, ATP1A1, BCHE, MAP2, PLP1, NGFR, TSHB, GSTP1, GABRB3,
GPX1, MMP2, HTR6, AP1S1, MMP7, KLF4, CREM, NR1I2, HTR2B, PCNA, MSMO1, TNFSF11, FNDC4, SIGMAR1, ADRA1D, ABCB11, EEF1A1, HSPA1A, MAP1B, SULT1A1, SLC6A2, OPRD1, CX3CL1, VCAM1, PER1,
GABBR1, GNAS, ADRB2, NR4A2, CTSL, CHAT, MTOR, GABRB1, LDLR, CCL5, TIMP2, GABRB2, CDKN1B, TPH2, GDPD3, VIP, INHA, JUND, GCLC, PLCB1, NTF3, PPARA, ABCG2, PDIA6, IL12B,
NQO1, CYP2B6, FN1, CHRM2, SLC22A7, HRH1, LSS, CD36, GHRL, ABAT, HPGD, UGT2B17, LDHB, CHGA, APOE, INHBE, HSD11B2, EGR3, STAT1, ERN1, GNRH1, CYBB, KNG1, FASLG, PTGS1,
SERPINI1, TFRC, PPP3CA, CCL3, RET, PLD1, SLC22A9, MYH7, VGF, GSTM2, RRM2, SERPINE1, CTSK, UCP2, HMGCR, CALB1, HIF1A, RGS4, NR0B2, FOSL1, DLG4, GRIK2, MKI67, AIFM1, GAST,
ATF3, AKR1C1, GNAI1, ASAH1, MMP1, NEFH, RPS6, HMGB2, CFTR, ITGA2, ACSL6, BNIP3, RELN, CAPN2, CD40, SGK1, ALDOC, ADRA1A, PPP1R1A, CES1, SCT, CHRNA5, GRB14, TIMP3, CA2,
MT1A, XDH, AKR1C2, E2F1, KCNN2, HSPD1, CHRM4, CYBA, YWHAE, CALM1, GABRD, ATF4, CEBPB, MBP, PDLIM7, PHYH, ID2, NTSR1, CAV1, SLC16A1, FABP1, CDKN2C, TF, GCLM, CASP12,
FKBP5, PPARGC1A, CD44, SRC, OAS1, CYP19A1, KIFC1, NT5E, SQOR, ADRA2C, CXCL1, LHCGR, RPS6KB1, CCND3, ADNP, PRDX2, SLC75A1, HSP90AA1, IGFBP5, SPP1, HSPA8, UNG, SELL, TNFSF10, PPP1R15A,
GLS2, DPYSL3, TGFB2, CASP1, CPPED1, UBC, POR, GPRC5C, IGSF1, RGS8, ELK1, G6PD, CKB, CAMKK2, ABCC3, STIP1, SLC1A2, CAMK2B, CALR, MLLT3, ACTA2, FOXO1, ATP2A2, GRIN2C, GADD45A,
BID, MMP13, PLA2G4A, SLC1A1, CEBPA, F3, CDK1, SLC6A6, SCG2, SLC17A6, BDKRB2, KLF5, EGF, ENO1, XBP1, PRKCB, STMN1, TRPV1, CGA, SLC22A4, SYNE1, CMBL, NPTX2, EPO, GPX2,
NPY1R, BIRC3, GSTM3, THBS1, FOSL2, EIF2AK3, HSPE1, EZR, CDK5, RASD1, GPT, INSR, ANXA5, ACACA, SC5D, PHLDA2, NPPB, TLR2, CHRNA3, PER2, MAP2K2, ANPEP, GRM8, MMP3, DCXR,
MAP2K1, SCNN1A, SQSTM1, SLC22A6, FASN, IRF9, GOT2, CDH1, FDFT1, AK5, COL1A2, MGST1, TDO2, GSTM1, NES, FADD, TPI1, COL3A1, CP, LOX, TJP1, ATP6V1B2, VSNL1, SLC6A12, SCN1B,
SH3YL1, GRIK1, GPX3, SLC2A4, PHB1, RBL2, MIF, LBP, ME1, BAK1, CALB2, FKBP1B, TLR4, NQO2, TGFB3, GABRE, MAP1A, DCAF8, BET1L, GBP2, FBN1, GJA1, IGFBP2, UBE2D2, OAF,
CD151, CAMK2D, SST, S100A4, GRIN2D, KCNA1, NEFM, TMEM97, DCLK1, TGFBR2, CCNA2, LIF, FGF1, MYL9, RAF1, SNAI2, GFRA2, PLIN2, CCND2, PLLP, IL12A, RPS6KA3, CDC6, DIPK1C, SIRT1,
PRKCZ, TRIB3, PKM, SPARCL1, HPCAL1, PPP3R1, CCNB1, LCN2, TNFRSF11B, RAD50, EPHX1, HERPUD1, ITPR1, CARTPT, HSD17B11, CDK2, UCP1, SFTPB, ACADL, NAMPT, BBC3, EPHX2, TAT, PRKCA, IL33,
CXCL2, GRIK5, RASGRP1, OPRL1, COL7A1, RB1, HAL, GSTT1, GPX4, CDH2, PRKCG, SULT1A3, HSPB6, GPNMB, GDF11, CAMKK1, CHRM5, ALPP, PDE10A, RASGRF1, CDKN1C, BCL3, IDI1, FABP4, ERBB4,
GLUD1, AK4, MYBL2, NR1D1, GATA3, NRG1, GCH1, SEMA3B, TXN, CYP2A6, PSMC3, SLC5A3, ALAS1, TM4SF1, BCAT1, S100A11, SLC26A3, RAB43, PAQR8, PDIA3, IRS1, FBXO34, GSTO1, GRN, KLHL24,
RGS9, MAP3K4, TXNIP, HIGD1A, CDC42, MCM4, ANXA1, CCNB2, BMP4, GPD1, MAP2K6, UCHL1, ARL6IP5, CNTN1, HTR1D, AMIGO2, GRK6, APOA1, GDF15, H2AX, DPP4, ABCC1, NR3C2, HSD17B4, SQLE,
SLC23A2, SDC2, VCAN, ATP5F1B, ACBD7, IBSP, TUBA1C, CHRNE, PRR16, SYT5, GNRHR, NDRG2, ABCC4, F2, S100A9, PDGFA, SPARC, CDKN2B, HELLS, RAI14, CLMN, PRKACA, AKR1C4, ADORA3, DHCR24,
NDRG1, CCNA1, MTHFD2, ANGPTL6, TRIM38, SLC6A11, TNC, EDN3, IVNS1ABP, CSRP3, RAB31, FAM107A, NCF1, SERPINB1, AREG, EN2, KCNIP3, NUMBL, GLS, HSF1, GCK, NR1I3, GHR, CASP2, MCL1,
RYR2, ATRX, HSPA9, IGFBP3, SLC18A1, NTNG1, NIN, MANBA, PAEP, SH3GL3, KDR, PDGFB, CYP24A1, ABCC2, MITF, EIF5, ENPP2, SRPX, FCGR2B, MAG, GCKR, CRHR1, EN1, GNG4, TRHR,
SLC6A1, HPCA, CASP6, ADIPOQ, CENPW, IGFBP1, CCKBR, ORM2, SLC41A2, AADAT, SYN2, SDC4, NR5A1, PLCD4, HNRNPH3, FPR1, UGCG, ABCC6, WEE1, UBA52, CRY1, KCND2, TIMM10B, NSF, SLC38A4,
CPT1A, ATM, RARA, PTK2, ANXA2, CITED2, NPVF, PLEKHG1, TNFRSF19, SMAD7, S100A10, PRKN, PFKFB3, ADORA2B, FGA, DHCR7, SCARB1, NPPC, COX6A2, PPM1B, PCK2, CRP, HTR3A, MAL, MTFR1,
PC, SLC66A3, MCM6
